GO term: protein import into peroxisome matrix, receptor recycling
Species: Bos taurus
Database: Gene Ontology annotations
Description: The process in which peroxisome targeting sequence receptors dissociates from cargo proteins and are returned to the cytosol.
Identifier: GO:0016562
Synonyms: peroxisome matrix protein import, receptor recycling; protein transport into peroxisome matrix, receptor recycling; receptor recycling during peroxisome matrix protein import; receptor recycling during protein import into peroxisome matrix; receptor recycling during protein transport into peroxisome matrix
Parent terms: is a receptor recycling; part of protein import into peroxisome matrix
Aspect: biological process
Evidence codes: IEA electronic annotation; ISS sequence or structural similarity

Genes annotated directly (2):
- PEX12 (peroxisomal biogenesis factor 12): involved in, IEA
- PEX5 (peroxisomal biogenesis factor 5): involved in, ISS; IEA
